Organism: Homo sapiens
Source: DisGeNET, curated associations
Class: Disease or Syndrome

Associated genes (4):
- L1CAM (L1 cell adhesion molecule): score 0.30; CTD; 1 papers
- SOD1 (superoxide dismutase 1): score 0.30; CTD; 1 papers
- MSL3 (MSL complex subunit 3): score 0.30; CTD; 1 papers
- TTC19 (tetratricopeptide repeat domain 19): score 0.30; CTD; 1 papers

Disease: Gait Disorders, Neurologic
UMLS: C0751830
